Relations of Homo sapiens CHD6 in MSigDB transcription factor motif sets, through Pathway Commons

CHD6 has its expression controlled by BPTF; CEBPA; ESR1; FOXA1; FOXI1; FOXJ1; FOXJ2; FOXO3; FOXO4; IRF8; LMO2; MECOM; MYOD1; NF1; NR3C1; PAX2; PAX6; POU2F1; POU3F2; REL; RELA; SMAD1; SOX9; SP1; SRF.
CHD6 has its expression controlled by STAT4; STAT6; TCF3; TFAP4; ZEB1.